GO term: L-arginine biosynthetic process
Species: Xenopus laevis
Database: Gene Ontology annotations
Description: The chemical reactions and pathways resulting in the formation of arginine, 2-amino-5-(carbamimidamido)pentanoic acid.
Identifier: GO:0006526
Synonyms: arginine anabolism; arginine biosynthesis; arginine formation; arginine synthesis
Parent terms: is a arginine metabolic process; is a glutamate family amino acid biosynthetic process
Aspect: biological process
Evidence codes: IEA electronic annotation; ISS sequence or structural similarity

Genes annotated directly (2):
- ass1.L (argininosuccinate synthase 1 L homeolog): acts upstream of or within, IEA; ISS
- nags.L (N-acetylglutamate synthase L homeolog): acts upstream of or within, IEA
